# positive regulation of synaptic transmission

Organism: Homo sapiens
Source: Harmonizome dataset GO Biological Process Annotations 2023
Set type: biological process
Association: gene-biological process associations from curated gene annotations
Measurement: association by literature curation

Any process that activates or increases the frequency, rate or extent of synaptic transmission, the process of communication from a neuron to a target (neuron, muscle, or secretory cell) across a synapse. (Gene Ontology, GO_0050806)

Genes (78):
ADCY1, ADCY8, ADRA1D, AGER, AKAP5, APEX1, APP, BAIAP3, CACNG2, CACNG3, CACNG4, CACNG5, CACNG7, CACNG8, CCL2, CCR2, CHRNA7, CLSTN1, CLSTN2, CLSTN3, CRHR2, DLG4, DRD1, DTNBP1, EIF2AK4,
EPHB2, FLOT1, FMR1, FOXM1, GPER1, GRIK2, GRIN1, GRIN2A, GRIN2B, GRIN2C, GRIN2D, INS, KCTD13, LGI1, LGMN, NALCN, NFATC4, NLGN1, NLGN2, NLGN3, NMU, NOL3, NPS, NPTN, NRXN1,
PLK2, PRKCZ, PTK2B, RAPSN, RELN, RGS14, RIMS1, RIMS2, RIMS3, RIMS4, SHANK2, SHANK3, SHISA7, SLC18A3, SLC24A1, SLC24A2, SLC8A2, SLC8A3, SQSTM1, STX1B, STX4, SYT1, TNF, TSHZ3, VAMP2,
ZDHHC12, ZDHHC2, ZDHHC3

Link: http://amigo.geneontology.org/amigo/term/GO_0050806
